Organism: Mus musculus
Source: Enrichr library MGI Mammalian Phenotype Level 4 2024
Set type: genes associated with a phenotype
Resource: http://www.informatics.jax.org/

Genes (25):
- Casr (calcium-sensing receptor)
- Traf4 (TNF receptor associated factor 4)
- Inha (inhibin alpha)
- Grm1 (glutamate receptor, metabotropic 1)
- Fgfr3 (fibroblast growth factor receptor 3)
- Lmna (lamin A)
- Crtap (cartilage associated protein)
- Trps1 (transcriptional repressor GATA binding 1)
- Syne1 (spectrin repeat containing, nuclear envelope 1)
- Col12a1 (collagen, type XII, alpha 1)
- Lama2 (laminin, alpha 2)
- Mecom (MDS1 and EVI1 complex locus)
- Son (Son DNA binding protein)
- Smad3 (SMAD family member 3)
- Slc6a8 (solute carrier family 6 (neurotransmitter transporter, creatine), member 8)
- P3h1 (prolyl 3-hydroxylase 1)
- Cbs (cystathionine beta-synthase)
- Kl (klotho)
- Hes7 (hes family bHLH transcription factor 7)
- Flnb (filamin, beta)
- Mgat2 (mannoside acetylglucosaminyltransferase 2)
- Clcn3 (chloride channel, voltage-sensitive 3)
- Col1a1 (collagen, type I, alpha 1)
- Itpk1 (inositol 1,3,4-triphosphate 5/6 kinase)
- Acp2 (acid phosphatase 2, lysosomal)

Set: Kyphoscoliosis MP:0000069
